Gene set: thin ribs
Species: Homo sapiens
Database: Harmonizome dataset HPO Gene-Disease Associations
Description: Ribs with a reduced diameter. (Human Phenotype Ontology, HP_0000883)
Link: http://compbio.charite.de/hpoweb/showterm?id=HP:0000883
Set type: phenotype
Association: gene-phenotype associations by mapping disease genes to disease phenotypes
Measurement: association by data aggregation

Genes (18):
- CHRNA1 (cholinergic receptor nicotinic alpha 1 subunit)
- CHRND (cholinergic receptor nicotinic delta subunit)
- CHRNG (cholinergic receptor nicotinic gamma subunit)
- COL11A1 (collagen type XI alpha 1 chain)
- COL2A1 (collagen type II alpha 1 chain)
- DNM2 (dynamin 2)
- DOK7 (docking protein 7)
- HDAC6 (histone deacetylase 6)
- LIFR (LIF receptor subunit alpha)
- ORC1 (origin recognition complex subunit 1)
- P3H1 (prolyl 3-hydroxylase 1)
- RAPSN (receptor associated protein of the synapse)
- SCARF2 (scavenger receptor class F member 2)
- SERPINH1 (serpin family H member 1)
- SKI (SKI proto-oncogene)
- SOX9 (SRY-box transcription factor 9)
- TBCE (tubulin folding cofactor E)
- WNT1 (Wnt family member 1)
